GO term: specification of posterior mesonephric tubule identity
Species: Homo sapiens
Database: Gene Ontology annotations
Description: The process in which the tubules of the posterior mesonephros acquire their identity.
Identifier: GO:0072169
Parent terms: is a specification of mesonephric tubule identity; part of posterior mesonephric tubule development
Aspect: biological process
Evidence codes: IEA electronic annotation; ISS sequence or structural similarity

Genes annotated directly (1):
- OSR1 (odd-skipped related transcription factor 1): involved in, ISS; IEA
